# pseudohypoparathyroidism type 1C

Organism: Mus musculus
Source: Alliance of Genome Resources disease annotations
Evidence codes: IEA electronic annotation

A pseudohypoparathyroidism that has material basis in a heterozygous mutation on the maternal allele of the GNAS gene on chromosome 20q13.

Associated genes (1):
- Gnas (GNAS complex locus): implicated via orthology, IEA based on GNAS (Hsa)

Identifier: DOID:0051013
Synonyms: PHP1C; PHP IC; Pseudohypoparathyroidism Type IC
Parent terms: is a pseudohypoparathyroidism
